GO term: glucan metabolic process
Species: Escherichia coli K-12
Database: Gene Ontology annotations
Description: The chemical reactions and pathways involving glucans, polysaccharides consisting only of glucose residues.
Identifier: GO:0044042
Synonyms: glucan metabolism
Parent terms: is a polysaccharide metabolic process
Child terms with annotated genes: glycogen metabolic process (7); glucan biosynthetic process (14); glucan catabolic process (7); alpha-glucan metabolic process (3); beta-glucan metabolic process (6)
Aspect: biological process
Evidence codes: IEA electronic annotation

Genes annotated directly (1):
- glgB (1,4-alpha-glucan branching enzyme): involved in, IEA

Further genes annotated to more specific terms (19):
- bcsA (cellulose synthase catalytic subunit)
- bcsC (cellulose synthase outer membrane channel)
- bglX (putative periplasmic glycoside hydrolase)
- galU (UTP--glucose-1-phosphate uridylyltransferase)
- glgA (glycogen synthase)
- glgC (glucose-1-phosphate adenylyltransferase)
- glgP (glycogen phosphorylase)
- glgX (limit dextrin alpha-1,6-glucohydrolase)
- malP (maltodextrin phosphorylase)
- malQ (4-alpha-glucanotransferase)
- malS (alpha-amylase)
- malZ (maltodextrin glucosidase)
- opgB (phosphoglycerol transferase I)
- opgC (osmoregulated periplasmic glucans (OPG) biosynthesis protein C)
- opgD (glucans biosynthesis protein D)
- opgE (phosphoethanolamine transferase OpgE)
- opgG (osmoregulated periplasmic glucans biosynthesis protein G)
- opgH (osmoregulated periplasmic glucans biosynthesis protein H)
- yhjR (PF10945 family protein YhjR)
